GO term: hepatoblast differentiation
Species: Mus musculus
Database: Gene Ontology annotations
Description: The process in which a relatively unspecialized cell acquires specialized features of a hepatoblast. A hepatoblast is a cell that retains the ability to divide and proliferate throughout life to provide progenitor cells that can differentiate into hepatocytes and cholangiocytes.
Identifier: GO:0061017
Parent terms: is a epithelial cell differentiation; is a stem cell differentiation; part of liver development
Aspect: biological process
Evidence codes: IEA electronic annotation; IMP mutant phenotype

Genes annotated directly (3):
- Ggt1 (gamma-glutamyltransferase 1): involved in, IEA
- Hnf1b (HNF1 homeobox B): acts upstream of or within, IMP PMID:18635606
- Hhex (hematopoietically expressed homeobox): acts upstream of or within, IMP (occurs in liver) PMID:17580084
